# cell division

Organism: Saccharomyces cerevisiae S288C
Source: Gene Ontology annotations
Aspect: biological process
Evidence codes: IBA biological aspect of ancestor; IEA electronic annotation

The process resulting in division and partitioning of components of a cell to form more cells; may or may not be accompanied by the physical separation of a cell into distinct, individually membrane-bounded daughter cells.

Genes annotated directly (2):
- DSN1 (MIND complex subunit DSN1): involved in, IEA
- CDC6 (AAA family ATPase CDC6): involved in, IEA

Genes annotated directly: involved in, IBA (5):
CDC23, MOB1, MOB2, CDC16, CDC27

Further genes annotated to more specific terms (132):
- SIM1 (putative glucosidase SIM1)
- URM1 (ubiquitin-related modifier URM1)
- BIR1 (survivin)
- SEC4 (Rab family GTPase SEC4)
- BNR1 (formin BNR1)
- TGL4 (triacylglycerol lipase)
- CHS1 (chitin synthase CHS1)
- DMA2 (ubiquitin-conjugating protein DMA2)
- HYM1 (Hym1p)
- CHS2 (chitin synthase CHS2)
- BUD26 (Dubious open reading frame; unlikely to encode a functional protein, based on available experimental and comparative sequence data; not conserved in closely related Saccharomyces species; 1% of ORF overlaps the verified gene SNU56; diploid mutant displays a weak budding pattern phenotype in a systematic assay)
- MYO2 (myosin 2)
- GIN4 (protein kinase GIN4)
- EGT2 (Egt2p)
- RAX2 (Rax2p)
- MNN10 (alpha-1,6-mannosyltransferase)
- CMD1 (calmodulin)
- ROT1 (Rot1p)
- BUD4 (Bud4p)
- RVS167 (amphiphysin)
- ACT1 (actin)
- AXL2 (Axl2p)
- DSE2 (Dse2p)
- SUN4 (putative glucosidase SUN4)
- BOI2 (Boi2p)
- PAN1 (actin cytoskeleton-regulatory complex protein PAN1)
- BUD8 (Bud8p)
- FUS2 (Fus2p)
- DSE4 (endo-1,3(4)-beta-glucanase)
- CBK1 (serine/threonine protein kinase CBK1)
- STE20 (mitogen-activated protein kinase kinase kinase kinase STE20)
- KCC4 (serine/threonine protein kinase)
- DCW1 (putative mannan endo-1,6-alpha-mannosidase)
- RAX1 (Rax1p)
- CLA4 (serine/threonine protein kinase CLA4)
- MLC1 (Mlc1p)
- MYO1 (myosin 1)
- TPM2 (tropomyosin TPM2)
- SKM1 (putative serine/threonine protein kinase SKM1)
- CDC15 (serine/threonine protein kinase CDC15)
- PEF1 (Pef1p)
- SDS24 (Sds24p)
- BUD2 (GTPase-activating protein BUD2)
- RGL1 (Rgl1p)
- BUD3 (Bud3p)
- CDC10 (septin CDC10)
- GLC7 (type 1 serine/threonine-protein phosphatase catalytic subunit GLC7)
- ATC1 (Atc1p)
- BUD7 (exomer complex subunit)
- BUD5 (Ras family guanine nucleotide exchange factor BUD5)
- ACF2 (endo-1,3(4)-beta-glucanase)
- BUD31 (U2 snRNP complex subunit BUD31)
- CDC11 (septin CDC11)
- BUD25 (Bud25p)
- RSR1 (Ras family GTPase RSR1)
- DFG5 (putative mannan endo-1,6-alpha-mannosidase)
- VHS2 (Vhs2p)
- UBA4 (Uba4p)
- CTS1 (chitinase)
- RTS1 (protein phosphatase 2A regulatory subunit RTS1)
- RGA1 (GTPase-activating protein RGA1)
- PWP2 (snoRNA-binding rRNA-processing protein PWP2)
- YCK2 (serine/threonine protein kinase YCK2)
- ASE1 (Ase1p)
- BUD28 (Dubious open reading frame; unlikely to encode a functional protein, based on available experimental and comparative sequence data; not conserved in closely related Saccharomyces species; 98% of ORF overlaps the verified gene RPL22A; diploid mutant displays a weak budding pattern phenotype in a systematic assay)
- SPA2 (Spa2p)
- BNI5 (Bni5p)
- BUD14 (protein phosphatase regulator BUD14)
- ZIP1 (Zip1p)
- MLC2 (Mlc2p)
- BUD6 (formin-mediated actin nucleation enhancer)
- AFI1 (Afi1p)
- BEM1 (phosphatidylinositol-3-phosphate-binding protein BEM1)
- NIS1 (Nis1p)
- MYO3 (myosin 3)
- DSE1 (Dse1p)
- APC2 (anaphase promoting complex subunit 2)
- CDC12 (septin CDC12)
- DBF20 (serine/threonine-protein kinase DBF20)
- BUD19 (Dubious open reading frame; unlikely to encode a functional protein, based on available experimental and comparative sequence data; not conserved in closely related Saccharomyces species; 88% of ORF overlaps the verified gene RPL39; diploid mutant displays a weak budding pattern phenotype in a systematic assay)
- SYP1 (Syp1p)
- IQG1 (Iqg1p)
- REF2 (RNA-processing protein REF2)
- BNI1 (formin BNI1)
- YCK1 (serine/threonine protein kinase YCK1)
- BOI1 (Boi1p)
- ERV14 (cornichon family protein)
- HOF1 (formin-binding protein HOF1)
- RHO1 (Rho family GTPase RHO1)
- NBA1 (Nba1p)
- CDC42 (Rho family GTPase CDC42)
- YOR300W
- INN1 (Inn1p)
- MYO5 (myosin 5)
- ELM1 (serine/threonine protein kinase ELM1)
- SHO1 (osmosensor SHO1)
- REI1 (Rei1p)
- DMA1 (ubiquitin-conjugating protein DMA1)
- ARF3 (Arf family GTPase ARF3)
- PFY1 (profilin)
- NCA3 (SUN family protein NCA3)
- PEA2 (Pea2p)
- AXL1 (Axl1p)
- TAO3 (Tao3p)
- VPS4 (AAA family ATPase VPS4)
- KIC1 (putative serine/threonine protein kinase KIC1)
- SPH1 (Sph1p)
- MSB2 (Msb2p)
- NAP1 (histone chaperone NAP1)
- VPS51 (Vps51p)
- CHS5 (Chs5p)
- SHS1 (septin SHS1)
- HKR1 (Hkr1p)
- BNI4 (Bni4p)
- SPR28 (septin SPR28)
- BSP1 (Bsp1p)
- THP1 (Thp1p)
- TPM1 (tropomyosin TPM1)
- UTH1 (SUN family protein UTH1)
- PKC1 (protein kinase C)
- VRP1 (Vrp1p)
- CDH1 (Cdh1p)
- SPR3 (septin SPR3)
- SOG2 (Sog2p)
- CYK3 (Cyk3p)
- SDS23 (Sds23p)
- AIM44 (Aim44p)
- BUD9 (Bud9p)
- CDC3 (septin CDC3)
- BUD32 (serine/threonine protein kinase BUD32)
- CDC24 (Rho family guanine nucleotide exchange factor CDC24)
- TGL3 (bifunctional triglyceride lipase/lysophosphatidylethanolamine acyltransferase)

Identifier: GO:0051301
Parent terms: is a cellular process
Child terms with annotated genes: cytokinesis (94); septum digestion after cytokinesis (33); cell budding (51)
